Set: activin receptor activity
Species: Homo sapiens
Database: Harmonizome dataset GO Molecular Function Annotations 2023
Description: Combining with activin and transmitting the signal from one side of the membrane to the other to initiate a change in cell activity. Activin is one of two gonadal glycoproteins related to transforming growth factor beta. (Gene Ontology, GO_0017002)
Link: http://amigo.geneontology.org/amigo/term/GO:0017002
Set type: molecular function
Association: gene-molecular function associations from curated gene annotations
Measurement: association by literature curation

Genes (9):
ACVR2B, TGFBR2, ACVRL1, ACVR1, TGFBR1, BMPR2, ACVR1B, ACVR2A, ACVR1C
